holocytochrome-c synthase activity (GO:0004408)
Homo sapiens, miEAA, GO Annotations indirect mature

microRNAs (28):
- hsa-miR-573
- hsa-miR-130b-3p
- hsa-miR-5591-3p
- hsa-miR-595
- hsa-miR-651-3p
- hsa-miR-8070
- hsa-miR-4670-3p
- hsa-miR-148a-3p
- hsa-miR-548t-5p
- hsa-miR-548az-5p
- hsa-miR-362-5p
- hsa-miR-4668-5p
- hsa-miR-1252-5p
- hsa-miR-501-5p
- hsa-miR-3616-5p
- hsa-miR-6882-5p
- hsa-miR-548ah-5p
- hsa-miR-93-5p
- hsa-miR-3609
- hsa-miR-500b-5p
- hsa-miR-148b-3p
- hsa-miR-152-3p
- hsa-miR-3148
- hsa-miR-153-3p
- hsa-miR-3613-3p
- hsa-miR-4524b-3p
- hsa-miR-4635
- hsa-miR-122-5p
